Organism: Homo sapiens
Source: Alliance of Genome Resources disease annotations
Evidence codes: IAGP association of genotype and phenotype; IDA direct assay; IEA electronic annotation; IEP expression pattern; IMP mutant phenotype

Associated genes (24):
- ABCC2 (ATP binding cassette subfamily C member 2): implicated, IDA PMID:15846474; IDA PMID:16899240 | marker via orthology, IEA based on Abcc2 (Rno)
- ABCC3 (ATP binding cassette subfamily C member 3): marker via orthology, IEA based on Abcc3 (Rno)
- ADIPOQ (adiponectin, C1Q and collagen domain containing): marker, IEP PMID:21356120
- ALAS2 (5'-aminolevulinate synthase 2): marker via orthology, IEA based on Alas2 (Rno)
- BCL2 (BCL2 apoptosis regulator): marker via orthology, IEA based on Bcl2 (Rno)
- BLVRA (biliverdin reductase A): implicated, IAGP
- CALB1 (calbindin 1): marker via orthology, IEA based on Calb1 (Rno)
- CCL25 (C-C motif chemokine ligand 25): marker via orthology, IEA based on Ccl25 (Rno)
- CYP1A1 (cytochrome P450 family 1 subfamily A member 1): marker via orthology, IEA based on Cyp1a1 (Rno)
- CYP1A2 (cytochrome P450 family 1 subfamily A member 2): marker via orthology, IEA based on Cyp1a2 (Rno)
- F7 (coagulation factor VII): marker via orthology, IEA based on F7 (Rno)
- G6PD (glucose-6-phosphate dehydrogenase): implicated, IDA PMID:25092943
- HBB (hemoglobin subunit beta): implicated, IAGP PMID:10870887
- HGF (hepatocyte growth factor): implicated, IDA PMID:9073133
- HMBS (hydroxymethylbilane synthase): marker via orthology, IEA based on Hmbs (Rno)
- HMOX1 (heme oxygenase 1): implicated via orthology, IEA based on Hmox1 (Rno)
- ICAM1 (intercellular adhesion molecule 1): marker via orthology, IEA based on Icam1 (Rno)
- IFNL4 (interferon lambda 4 (gene/pseudogene)): implicated, IAGP PMID:26973850
- RBP4 (retinol binding protein 4): marker, IEP PMID:21484122
- SLCO1B1 (solute carrier organic anion transporter family member 1B1): implicated via orthology, IEA based on Slco1b2 (Rno) | implicated, IAGP
- SLCO1B3 (solute carrier organic anion transporter family member 1B3): implicated via orthology, IEA based on Slco1b2 (Rno) | implicated, IAGP
- SLCO1B7 (solute carrier organic anion transporter family member 1B7 (putative)): implicated via orthology, IEA based on Slco1b2 (Rno)
- SOD2 (superoxide dismutase 2): implicated, IAGP PMID:27019981
- UGT1A1 (UDP glucuronosyltransferase family 1 member A1): implicated via orthology, IEA based on Ugt1a1 (Rno) | implicated, IAGP PMID:10091405; IAGP PMID:21592495; IDA PMID:16609363; 4 more

Further genes annotated to more specific terms (30):
- SPTA1 (spectrin alpha, erythrocytic 1)
- SLC4A9 (solute carrier family 4 member 9)
- SLC4A11 (solute carrier family 4 member 11)
- KLF1 (KLF transcription factor 1)
- SLC4A3 (solute carrier family 4 member 3)
- GPT (glutamic--pyruvic transaminase)
- CD14 (CD14 molecule)
- SLC4A2 (solute carrier family 4 member 2)
- IRF5 (interferon regulatory factor 5)
- SPTB (spectrin beta, erythrocytic)
- ADM (adrenomedullin)
- CFH (complement factor H)
- EPB42 (erythrocyte membrane protein band 4.2)
- CCL2 (C-C motif chemokine ligand 2)
- RDX (radixin)
- HMGB1 (high mobility group box 1)
- UCP2 (uncoupling protein 2)
- SLC4A1 (solute carrier family 4 member 1 (Diego blood group))
- LBP (lipopolysaccharide binding protein)
- SLC4A10 (solute carrier family 4 member 10)
- ADD2 (adducin 2)
- SLC4A7 (solute carrier family 4 member 7)
- SLC4A8 (solute carrier family 4 member 8)
- SLC4A4 (solute carrier family 4 member 4)
- ANK1 (ankyrin 1)
- PCNA (proliferating cell nuclear antigen)
- SLC4A5 (solute carrier family 4 member 5)
- SLCO1A2 (solute carrier organic anion transporter family member 1A2)
- VPS33B (VPS33B late endosome and lysosome associated)
- ALB (albumin)

Disease: bilirubin metabolic disorder
An inherited metabolic disorder that involves elevated levels of bilirubin resulting from disruption of bilirubin metabolism.
Identifier: DOID:2741
Synonyms: bilirubinemia; bilirubinemias; hyperbilirubinaemia; hyperbilirubinemia; hyperbilirubinemias
Parent terms: is a inherited metabolic disorder; is a Pathologic Processes
Child terms with annotated genes: Gilbert syndrome (1); Crigler-Najjar syndrome (1); Neonatal Hyperbilirubinemia (5); Jaundice (28); Hereditary Hyperbilirubinemia (5)
